# oligodendrocyte apoptotic process

Organism: Homo sapiens
Source: miEAA, miRPathDB GO Biological process mature

microRNAs (3):
- hsa-miR-3065-5p
- hsa-miR-34a-5p
- hsa-miR-4531
